GO term: zinc ion transmembrane transport
Species: Macaca mulatta
Database: Gene Ontology annotations
Description: A process in which a zinc II ion is transported from one side of a membrane to the other by means of some agent such as a transporter or pore.
Identifier: GO:0071577
Synonyms: zinc II ion transmembrane transport; zinc ion membrane transport; zinc transmembrane transport
Parent terms: is a zinc ion transport; is a monoatomic cation transmembrane transport
Child terms with annotated genes: zinc ion import into organelle (10); zinc ion import across plasma membrane (11); zinc export across plasma membrane (1)
Aspect: biological process
Evidence codes: IBA biological aspect of ancestor; IEA electronic annotation

Genes annotated directly (2):
- SLC30A2 (solute carrier family 30 member 2): involved in, IBA
- SLC30A8 (solute carrier family 30 member 8): involved in, IBA

Genes annotated directly: involved in, IBA; IEA (6):
- SLC30A1 (solute carrier family 30 member 1)
- SLC30A10 (solute carrier family 30 member 10)
- SLC30A3 (solute carrier family 30 member 3)
- SLC30A4 (solute carrier family 30 member 4)
- SLC39A13 (solute carrier family 39 member 13)
- SLC39A7 (solute carrier family 39 member 7)

Genes annotated directly: involved in, IEA (17):
SLC30A7 SLC30A6 SLC30A5 SLC39A11 SLC39A5 SLC39A10 SLC39A1 SLC39A14 SLC39A9 TRPM2 SLC30A9 SLC39A3 SLC39A2 SLC1A1 SLC39A4 SLC39A8 SLC39A6

Further genes annotated to more specific terms (3):
AP3D1, SLC39A12, TMEM163
